microRNA set: Bcl11a
Species: Mus musculus
Database: miEAA, NPInter mature

microRNAs (27):
mmu-miR-10a-3p, mmu-miR-146a-5p, mmu-miR-146b-3p, mmu-miR-148a-3p, mmu-miR-148b-3p, mmu-miR-152-3p, mmu-miR-181a-5p, mmu-miR-181b-5p, mmu-miR-181c-5p, mmu-miR-181d-5p, mmu-miR-186-3p, mmu-miR-1896, mmu-miR-1927, mmu-miR-1936, mmu-miR-21a-3p, mmu-miR-23a-3p, mmu-miR-23b-3p, mmu-miR-30a-3p, mmu-miR-30b-3p, mmu-miR-30c-2-3p, mmu-miR-30d-5p, mmu-miR-30e-3p, mmu-miR-384-3p, mmu-miR-433-3p, mmu-miR-503-3p,
mmu-miR-743a-3p, mmu-miR-743b-3p
